Organism: Homo sapiens
Source: Enrichr library GO Biological Process 2026
Set type: genes annotated to a Gene Ontology biological process
Resource: http://www.geneontology.org/

Genes (63):
- CORO7 (coronin 7)
- JAK2 (Janus kinase 2)
- MAP7D3 (MAP7 domain containing 3)
- MID1IP1 (MID1 interacting protein 1)
- CHMP4B (charged multivesicular body protein 4B)
- ANG (angiogenin)
- FAM107A (family with sequence similarity 107 member A)
- FGB (fibrinogen beta chain)
- CATIP (ciliogenesis associated TTC17 interacting protein)
- CKAP5 (cytoskeleton associated protein 5)
- CASQ2 (calsequestrin 2)
- PRKN (parkin RBR E3 ubiquitin protein ligase)
- TPPP3 (tubulin polymerization promoting protein family member 3)
- TTC17 (tetratricopeptide repeat domain 17)
- TRPV4 (transient receptor potential cation channel subfamily V member 4)
- ARHGAP6 (Rho GTPase activating protein 6)
- FHDC1 (FH2 domain containing 1)
- DIAPH3 (diaphanous related formin 3)
- CFAP100 (cilia and flagella associated protein 100)
- MAP4 (microtubule associated protein 4)
- UBE2C (ubiquitin conjugating enzyme E2 C)
- ARPC2 (actin related protein 2/3 complex subunit 2)
- MICALL2 (MICAL like 2)
- MAPT (microtubule associated protein tau)
- MSRB2 (methionine sulfoxide reductase B2)
- TPPP2 (tubulin polymerization promoting protein family member 2)
- COBL (cordon-bleu WH2 repeat protein)
- RAC1 (Rac family small GTPase 1)
- UBE2S (ubiquitin conjugating enzyme E2 S)
- TPPP (tubulin polymerization promoting protein)
- KRT5 (keratin 5)
- CPAP (centrosome assembly and centriole elongation protein)
- UBE2K (ubiquitin conjugating enzyme E2 K)
- CHMP4A (charged multivesicular body protein 4A)
- AIF1 (allograft inflammatory factor 1)
- FGA (fibrinogen alpha chain)
- ZNF207 (zinc finger protein 207)
- VIL1 (villin 1)
- DIAPH2 (diaphanous related formin 2)
- WAS (WASP actin nucleation promoting factor)
- TRIM32 (tripartite motif containing 32)
- GPX4 (glutathione peroxidase 4)
- MSRB1 (methionine sulfoxide reductase B1)
- DNM2 (dynamin 2)
- CHMP2A (charged multivesicular body protein 2A)
- PIN1 (peptidylprolyl cis/trans isomerase, NIMA-interacting 1)
- DIAPH1 (diaphanous related formin 1)
- FGF13 (fibroblast growth factor 13)
- CHMP3 (charged multivesicular body protein 3)
- TRIM6 (tripartite motif containing 6)
- WASF3 (WASP family member 3)
- WASHC5 (WASH complex subunit 5)
- GSN (gelsolin)
- WASF1 (WASP family member 1)
- WASL (WASP like actin nucleation promoting factor)
- ARL6 (ARF like GTPase 6)
- WASHC3 (WASH complex subunit 3)
- HDGFL3 (HDGF like 3)
- FGG (fibrinogen gamma chain)
- PREX1 (phosphatidylinositol-3,4,5-trisphosphate dependent Rac exchange factor 1)
- RNF135 (ring finger protein 135)
- CASQ1 (calsequestrin 1)
- INF2 (inverted formin 2)

Gene set: Protein Polymerization (GO:0051258)
